Gene-disease associations from all sources, text mining included, DisGeNET
Organism: Homo sapiens

Dipstick assessment of hemoglobin concentration: CRIPT, ATP6V1E2, LINC02583
Direct Extension: SOD1, TP53
Direct Hyperbilirubinemia, Neonatal: IKBKB, NCOR1, UGT1A1
Dirofilariasis: CRP, COX1, PLG
Disaccharidase deficiency: SI
Disc-like vertebral bodies: COL2A1
Discitis: SMUG1, CRP, AMH, LMNA
Discogenic pain: IL6, IL17A, NGF, TNF
Discoid lateral meniscus: ARHGEF2
Discolored lateral incisors: COL17A1
Discomfort: EGFR, MCCC2
Discrete 2 to 5-mm hyper- and hypopigmented macules: KRT5
Disease caused by Shigella boydii: RELA, SYT1, SUMF2, GORASP1, WNK1
Disease due to Acanthocephala: BLM
Disease due to Neisseria: CFH
Disease of diaphragm: CYP2C9
Disease recurrence: LRP2
Diseases of inner ear: COCH, BDNF, MIR10B, PERCC1
Disorder of branched-chain amino acid metabolism: DBT
Disorder of carbohydrate metabolism: ALDOB, GCK, IGF1, VEGFA, EPM2A
Disorder of cellular component of blood: HBB, HSPA9
Disorder of cervical spine: AVPR2
Disorder of chorion: CDKN1C, CORO1A, H3P47
Disorder of complement: CFHR5
Disorder of copper metabolism: ATP7A, ATP7B, AP1S1, LOX, COMMD1
Disorder of ejaculation: ETV4, GRP, PRL, SLC6A4
Disorder of galactose metabolism: GALK1
Disorder of glycoprotein metabolism: PMM2
Disorder of hand: PMP22, C9orf72
Disorder of immune function: ADA
Disorder of intra-abdominal lymph nodes: SMUG1
Disorder of keratinization: FLG, KRT9
Disorder of magnesium metabolism: CLDN16
Disorder of male reproductive system: AR
Disorder of middle ear: HMGB1
Disorder of neck: BCL2, CDKN2A, IRF4, PWWP3A, H3P10
Disorder of neutrophils: LSP1
Disorder of olfactory system: APP
Disorder of organic acid metabolism: MMUT
Disorder of pericardium: ALK, SMUG1
